Disease: atrial heart septal defect 4
Species: Rattus norvegicus
Database: Alliance of Genome Resources disease annotations
Description: An atrial heart septal defect type 4 that has material basis in mutation in the TBX20 gene.
Identifier: DOID:0110109
Synonyms: ASD4; atrial septal defect 4; TBX20-related condition; TBX20-RELATED DISORDER
Parent terms: is a atrial heart septal defect; is a genetic disease
Evidence codes: IEA electronic annotation

Associated genes (1):
- Tbx20 (T-box transcription factor 20): implicated via orthology, IEA based on TBX20 (Hsa)
